GO term: heparin proteoglycan biosynthetic process
Species: Danio rerio
Database: Gene Ontology annotations
Description: The chemical reactions and pathways resulting in the formation of heparin proteoglycans, which consist of a core protein linked to a heparin glycosaminoglycan. The heparin chain is composed of the repeating disaccharide unit beta-(1,4)-N-acetyl-D-glucosamine-alpha-(1,4)-hexuronic acid, the former being either sulfated or deacetylated on its amino group as well as sulfated on one of its hydroxyl groups, and the latter being a mixture of sulfated and nonsulfated D-glucuronic and L-iduronic acids. Heparin is similar to heparan sulfate but it contains more N-sulfate and O-sulfate groups. Heparin chains are covalently linked to serine/threonine residues (O-linked) of the core protein via a tetrasaccharide linker sequence (xylose-galactose-galactose-glucuronate).
Identifier: GO:0030210
Synonyms: heparin anabolism; heparin biosynthesis; heparin formation; heparin synthesis
Parent terms: is a heparin proteoglycan metabolic process; is a protein O-linked glycosylation via xylose
Aspect: biological process
Evidence codes: IEA electronic annotation

Genes annotated directly: involved in, IEA (4):
- glceb (glucuronic acid epimerase b)
- ndst1a (N-deacetylase/N-sulfotransferase (heparan glucosaminyl) 1a)
- ndst1b (N-deacetylase/N-sulfotransferase (heparan glucosaminyl) 1b)
- ndst2a (N-deacetylase/N-sulfotransferase (heparan glucosaminyl) 2a)
